dopaminergic neuron differentiation (GO:0071542)
Danio rerio, FishEnrichr library GO Biological Process GeneRIF

Set type: genes linked to the term through PubMed papers that mention both

Genes (15):
- 192346
- arnt2 (aryl hydrocarbon receptor nuclear translocator 2)
- robo3 (roundabout, axon guidance receptor, homolog 3 (Drosophila))
- fezf2 (FEZ family zinc finger 2)
- fgf3 (fibroblast growth factor 3)
- lrrk2 (leucine-rich repeat kinase 2)
- nr4a2a (nuclear receptor subfamily 4, group A, member 2a)
- robo2 (roundabout, axon guidance receptor, homolog 2 (Drosophila))
- chd5 (chromodomain helicase DNA binding protein 5)
- zdhhc15b (zDHHC palmitoyltransferase 15b)
- sim1a (SIM bHLH transcription factor 1a)
- cnot8 (CCR4-NOT transcription complex, subunit 8)
- tcf7l2 (transcription factor 7 like 2)
- nr1h3 (nuclear receptor subfamily 1, group H, member 3)
- trpm7 (transient receptor potential cation channel, subfamily M, member 7)
